# response to radiation (GO:0009314)

Organism: Rattus norvegicus
Source: miEAA, GO Annotations indirect mature

microRNAs (33):
- rno-miR-98-5p
- rno-miR-99a-5p
- rno-miR-30a-3p
- rno-miR-383-5p
- rno-miR-193b-3p
- rno-let-7d-3p
- rno-miR-132-3p
- rno-miR-664-3p
- rno-miR-18a-5p
- rno-miR-195-5p
- rno-miR-15b-5p
- rno-miR-100-5p
- rno-let-7a-5p
- rno-let-7i-5p
- rno-let-7b-5p
- rno-miR-99b-5p
- rno-miR-138-5p
- rno-miR-29b-3p
- rno-miR-145-5p
- rno-miR-382-5p
- rno-miR-92a-3p
- rno-miR-290
- rno-miR-320-3p
- rno-miR-223-3p
- rno-miR-338-3p
- rno-miR-378a-3p
- rno-miR-129-5p
- rno-miR-200a-3p
- rno-let-7d-5p
- rno-miR-378a-5p
- rno-miR-185-5p
- rno-let-7c-5p
- rno-miR-125a-5p
